Structure: posterior distal tip cell
Species: Caenorhabditis elegans
Database: Alliance of Genome Resources curated wild-type expression
Description: Posterior distal tip cell, inhibit meiosis in neighbouring germ cells, lead gonad during morphogenesis, herm gonad
Identifier: WBbt:0004506
Parent terms: is a hermaphrodite distal tip cell; part of posterior gonad arm

Genes expressed here (194):
- lnkn-1: (Nematoda Life Stage, in situ reporter) PMID:15338614
- nab-1: (Nematoda Life Stage, in situ reporter) PMID:16049479; (Nematoda Life Stage, in situ reporter) PMID:17151015
- snb-1: (Nematoda Life Stage, in situ reporter) PMID:15338614
- mir-53: (Nematoda Life Stage, in situ reporter) PMID:18981266
- elt-3: (Nematoda Life Stage, in situ reporter) PMID:17244357
- daf-3: (Nematoda Life Stage, in situ reporter) PMID:9334330
- pink-1: (Nematoda Life Stage, in situ reporter) PMID:19251702
- tat-3: (Nematoda Life Stage, in situ reporter) PMID:18072588
- stn-1: (Nematoda Life Stage, in situ reporter) PMID:15338614
- rpl-32: (Nematoda Life Stage, in situ reporter) PMID:15338614
- mig-2: (Nematoda Life Stage, in situ reporter) PMID:9298900
- ari-1.1: (Nematoda Life Stage, in situ reporter) PMID:16457801
- arf-1: (Nematoda Life Stage, in situ reporter) PMID:15338614
- mboa-7: (Nematoda Life Stage, in situ reporter) PMID:18094042
- sqv-7: (Nematoda Life Stage, immunohistochemistry) PMID:12391314
- inx-19: (Nematoda Life Stage, in situ reporter) PMID:19621339
- ten-1: (Nematoda Life Stage, in situ reporter) PMID:15936327; (Nematoda Life Stage, in situ reporter) PMID:20497576
- mir-785: (Nematoda Life Stage, in situ reporter) PMID:18981266
- ztf-16: (Nematoda Life Stage, in situ reporter) PMID:20026024
- ddx-17: (Nematoda Life Stage, in situ reporter) PMID:15338614
- wrt-3: (Nematoda Life Stage, in situ reporter) PMID:10523520
- nmy-2: (Nematoda Life Stage, in situ reporter) PMID:15338614
- pptr-1: (Nematoda Life Stage, in situ reporter) PMID:15338614
- hst-2: (Nematoda Life Stage, in situ reporter) PMID:15671174
- uaf-2: (Nematoda Life Stage, in situ reporter) PMID:15338614
- let-60: (Nematoda Life Stage, in situ reporter) PMID:9533963
- rer-1: (Nematoda Life Stage, in situ reporter) PMID:15338614
- pdhb-1: (Nematoda Life Stage, in situ reporter) PMID:15338614
- mct-6: (Nematoda Life Stage, in situ reporter) PMID:15338614
- tre-2: (Nematoda Life Stage, in situ reporter) PMID:15338614
- lin-4: (Nematoda Life Stage, in situ reporter) PMID:18981266
- lin-13: (Nematoda Life Stage, in situ reporter) PMID:10880475
- sex-1: (Nematoda Life Stage, in situ reporter) PMID:17244357
- hsp-4: (Nematoda Life Stage, in situ reporter) PMID:15338614
- pat-4: (Nematoda Life Stage, in situ reporter) PMID:12015115
- vig-1: (Nematoda Life Stage, in situ reporter) PMID:15338614
- tbc-11: (Nematoda Life Stage, in situ reporter) PMID:15338614
- daf-8: (Nematoda Life Stage, in situ reporter) PMID:20081192
- csk-1: (Nematoda Life Stage, in situ reporter) PMID:12527374
- D2045.9: (Nematoda Life Stage, in situ reporter) PMID:15338614
- isp-1: (Nematoda Life Stage, in situ reporter) PMID:15338614
- pat-2: (Nematoda Life Stage, in situ reporter) PMID:17606640
- Y54F10AL.1: (Nematoda Life Stage, in situ reporter) PMID:15338614
- cgef-1 (DH domain-containing protein): (Nematoda Life Stage, in situ reporter) PMID:19540360
- unc-50: (Nematoda Life Stage, in situ reporter) PMID:17853888
- wdr-23: (Nematoda Life Stage, in situ reporter) PMID:15338614
- pde-2 (putative 3',5'-cyclic phosphodiesterase pde-2): (Nematoda Life Stage, in situ reporter) PMID:15338614
- hlh-2: (Nematoda Life Stage, in situ reporter) PMID:19376107; (Nematoda Life Stage, immunohistochemistry) PMID:15282161; 1 more
- lsm-6: (Nematoda Life Stage, in situ reporter) PMID:12915588
- zfp-2 (Zinc finger protein zfp-2): (Nematoda Life Stage, in situ reporter) PMID:17417969; (Nematoda Life Stage, in situ reporter) PMID:17244357
- gem-1: (Nematoda Life Stage, in situ reporter) PMID:19087963
- ergi-2: (Nematoda Life Stage, in situ reporter) PMID:16480708
- ubq-2: (Nematoda Life Stage, in situ reporter) PMID:7556908
- mai-2: (Nematoda Life Stage, in situ reporter) PMID:15338614
- egrh-1: (Nematoda Life Stage, immunohistochemistry) PMID:20736289
- W01A11.1: (Nematoda Life Stage, in situ reporter) PMID:15338614
- R12E2.13: (Nematoda Life Stage, in situ reporter) PMID:15338614
- vab-3: (Nematoda Life Stage, in situ reporter) PMID:17244357; (Nematoda Life Stage, in situ reporter) PMID:18313275
- wdr-5.1: (Nematoda Life Stage, in situ reporter) PMID:17967446
- cdh-4: (Nematoda Life Stage, in situ reporter) PMID:18328472; (Nematoda Life Stage, in situ reporter) PMID:15338614
- ced-10 (Ras-related protein ced-10): (Nematoda Life Stage, in situ reporter) PMID:11714673
- nhr-20: (Nematoda Life Stage, in situ reporter) PMID:15338614
- pars-2: (Nematoda Life Stage, in situ reporter) PMID:15338614
- unc-80: (Nematoda Life Stage, in situ reporter) PMID:17825559
- exc-6: (Nematoda Life Stage, in situ reporter) PMID:15338614
- coh-1: (Nematoda Life Stage, immunohistochemistry) PMID:11390355
- tmed-10: (Nematoda Life Stage, in situ reporter) PMID:15338614
- frm-4: (Nematoda Life Stage, in situ reporter) PMID:15338614
- gly-18: (Nematoda Life Stage, in situ reporter) PMID:11744632
- unc-64: (Nematoda Life Stage, in situ reporter) PMID:9614171
- gid-1 (B30.2/SPRY domain-containing protein;CTLH domain-containing protein): (Nematoda Life Stage, in situ reporter) PMID:15338614
- mig-6: (Nematoda Life Stage, RNA in situ) PMID:19297413; (Nematoda Life Stage, expression assay) PMID:19297413; 2 more
- lat-1: (Nematoda Life Stage, in situ reporter) PMID:15338614
- him-4: (Nematoda Life Stage, in situ reporter) PMID:11222143
- cacn-1: (Nematoda Life Stage, in situ reporter) PMID:20188721
- dgn-1: (Nematoda Life Stage, in situ reporter) PMID:16611689
- unc-73: (Nematoda Life Stage, in situ reporter) PMID:16140983; (Nematoda Life Stage, in situ reporter) PMID:19540360; 1 more
- tag-77: (Nematoda Life Stage, in situ reporter) PMID:19540360
- rsp-8: (Nematoda Life Stage, in situ reporter) PMID:15338614
- unc-5: (Nematoda Life Stage, in situ reporter) PMID:12435363; (Nematoda Life Stage, in situ reporter) PMID:10631179
- lrk-1: (Nematoda Life Stage, in situ reporter) PMID:19251702
- imph-1: (Nematoda Life Stage, in situ reporter) PMID:15338614
- enol-1 (Enolase): (Nematoda Life Stage, in situ reporter) PMID:15338614
- tbc-3: (Nematoda Life Stage, in situ reporter) PMID:18497747
- sel-10: (Nematoda Life Stage, in situ reporter) PMID:17626846
- ampd-1 (AMP deaminase): (Nematoda Life Stage, in situ reporter) PMID:15338614
- let-418 (Protein let-418): (Nematoda Life Stage, in situ reporter) PMID:15338614
- sftb-2 (PSP proline-rich domain-containing protein): (Nematoda Life Stage, in situ reporter) PMID:15338614
- C23H4.6: (Nematoda Life Stage, in situ reporter) PMID:15338614
- daf-15: (Nematoda Life Stage, in situ reporter) PMID:15253933
- W08F4.3: (Nematoda Life Stage, in situ reporter) PMID:15338614
- cfim-2 (Cleavage and polyadenylation specificity factor subunit 6;RRM domain-containing protein): (Nematoda Life Stage, in situ reporter) PMID:15338614
- pha-4: (Nematoda Life Stage, immunohistochemistry) PMID:9584117; (L4 larva Ce, in situ reporter) PMID:22901814
- K10C3.4 (Transmembrane protein 98): (Nematoda Life Stage, in situ reporter) PMID:18824511
- F33H2.3: (Nematoda Life Stage, in situ reporter) PMID:15338614
- nhr-112: (Nematoda Life Stage, in situ reporter) PMID:15338614
- fax-1: (Nematoda Life Stage, in situ reporter) PMID:10648229; (Nematoda Life Stage, immunohistochemistry) PMID:16183052
- rpm-1: (Nematoda Life Stage, in situ reporter) PMID:10839354
- gpa-15: (Nematoda Life Stage, in situ reporter) PMID:10192394
- smp-1: (Nematoda Life Stage, in situ reporter) PMID:11959817
- mir-359 (ncRNA): (Nematoda Life Stage, in situ reporter) PMID:18981266
- ttc-7: (Nematoda Life Stage, in situ reporter) PMID:15338614
- xnp-1: (Nematoda Life Stage, in situ reporter) PMID:15328017
- mig-5: (Nematoda Life Stage, in situ reporter) PMID:16899238
- mir-247: (Nematoda Life Stage, in situ reporter) PMID:18981266
- air-1: (Nematoda Life Stage, immunohistochemistry) PMID:9778499
- trak-1: (Nematoda Life Stage, in situ reporter) PMID:18592415
- alg-1: (Nematoda Life Stage, in situ reporter) PMID:19627982
- unc-53: (Nematoda Life Stage, in situ reporter) PMID:12091307
- moc-1 (MoaB/Mog domain-containing protein): (Nematoda Life Stage, in situ reporter) PMID:15338614
- fli-1: (Nematoda Life Stage, in situ reporter) PMID:17720906
- otub-1: (Nematoda Life Stage, in situ reporter) PMID:17612406
- erd-2.1: (Nematoda Life Stage, in situ reporter) PMID:15338614
- rpl-24: (Nematoda Life Stage, in situ reporter) PMID:15338614
- ect-2: (Nematoda Life Stage, in situ reporter) PMID:16170304; (Nematoda Life Stage, in situ reporter) PMID:19540360
- rpl-34: (Nematoda Life Stage, in situ reporter) PMID:15338614
- nduf-9: (Nematoda Life Stage, in situ reporter) PMID:15338614
- daf-1: (Nematoda Life Stage, in situ reporter) PMID:10887089
- rnf-121: (Nematoda Life Stage, in situ reporter) PMID:20357004
- B0507.1: (Nematoda Life Stage, in situ reporter) PMID:19372275
- nonu-1: (Nematoda Life Stage, in situ reporter) PMID:15338614
- klp-20: (Nematoda Life Stage, in situ reporter) PMID:15338614
- sys-1: (Nematoda Life Stage, in situ reporter) PMID:17296929
- mir-797: (Nematoda Life Stage, in situ reporter) PMID:18981266
- mir-241: (Nematoda Life Stage, in situ reporter) PMID:16139229
- snr-5: (Nematoda Life Stage, in situ reporter) PMID:15338614
- cye-1: (Nematoda Life Stage, in situ reporter) PMID:17476329
- ntfc-1: (Nematoda Life Stage, in situ reporter) PMID:15338614
- ced-5: (Nematoda Life Stage, in situ reporter) PMID:19540360
- wrk-1: (Nematoda Life Stage, in situ reporter) PMID:19341471; (Nematoda Life Stage, in situ reporter) PMID:17027485
- exc-9: (Nematoda Life Stage, in situ reporter) PMID:18384766
- F53E4.1: (Nematoda Life Stage, in situ reporter) PMID:15338614
- cca-1 (Voltage-dependent T-type calcium channel subunit alpha): (Nematoda Life Stage, in situ reporter) PMID:15914662
- ephx-1: (Nematoda Life Stage, in situ reporter) PMID:19540360
- T24H10.1: (Nematoda Life Stage, in situ reporter) PMID:15338614
- din-1: (Nematoda Life Stage, in situ reporter) PMID:15314028
- pak-1: (Nematoda Life Stage, in situ reporter) PMID:9535804
- unc-61: (Nematoda Life Stage, in situ reporter) PMID:12941631
- mett-10: (Nematoda Life Stage, in situ reporter) PMID:19596901
- R02E4.1: (Nematoda Life Stage, in situ reporter) PMID:16480708
- let-7 (ncRNA): (Nematoda Life Stage, in situ reporter) PMID:18981266
- daf-5: (Nematoda Life Stage, in situ reporter) PMID:14681186
- R07E5.7: (Nematoda Life Stage, in situ reporter) PMID:15338614
- ost-1: (Nematoda Life Stage, in situ reporter) PMID:11997343; (Nematoda Life Stage, in situ reporter) PMID:15338614
- blmp-1: (Nematoda Life Stage, in situ reporter) PMID:17244357
- ife-4: (Nematoda Life Stage, in situ reporter) PMID:15338614
- madf-11 (MADF domain-containing protein): (Nematoda Life Stage, in situ reporter) PMID:18629017
- evl-20: (Nematoda Life Stage, in situ reporter) PMID:12015966
- sel-9: (Nematoda Life Stage, in situ reporter) PMID:15338614
- smo-1: (Nematoda Life Stage, in situ reporter) PMID:15466489
- src-1: (Nematoda Life Stage, in situ reporter) PMID:12527374; (Nematoda Life Stage, in situ reporter) PMID:16251208
- seu-1: (Nematoda Life Stage, in situ reporter) PMID:17716643
- daf-12: (Nematoda Life Stage, in situ reporter) PMID:10859169
- Y41D4A.4: (Nematoda Life Stage, in situ reporter) PMID:15338614
- rab-1: (Nematoda Life Stage, in situ reporter) PMID:15338614
- ppk-1: (Nematoda Life Stage, in situ reporter) PMID:18037397; (Nematoda Life Stage, in situ reporter) PMID:17475243
- lin-25: (Nematoda Life Stage, immunohistochemistry) PMID:9806929
- ant-1.1: (Nematoda Life Stage, in situ reporter) PMID:18498090
- set-2: (Nematoda Life Stage, in situ reporter) PMID:17967446
- mig-22: (Nematoda Life Stage, immunohistochemistry) PMID:16982046; (Nematoda Life Stage, in situ reporter) PMID:15485872
- agr-1: (Nematoda Life Stage, in situ reporter) PMID:17710131
- chn-1: (Nematoda Life Stage, in situ reporter) PMID:15135044
- ntl-2.1: (Nematoda Life Stage, in situ reporter) PMID:15338614
- nid-1: (Nematoda Life Stage, RNA in situ) PMID:10753123; (Nematoda Life Stage, immunohistochemistry) PMID:11071916
- hlh-12: (Nematoda Life Stage, in situ reporter) PMID:17588558
- unc-40: (Nematoda Life Stage, in situ reporter) PMID:8861903
- mir-237: (Nematoda Life Stage, in situ reporter) PMID:18981266
- ppk-2: (Nematoda Life Stage, in situ reporter) PMID:15338614
- egl-36: (Nematoda Life Stage, in situ reporter) PMID:9247271; (Nematoda Life Stage, in situ reporter) PMID:9247272
- mtm-1 (Phosphatidylinositol-3,5-bisphosphate 3-phosphatase mtm-1): (Nematoda Life Stage, in situ reporter) PMID:19816564
- pqbp-1.1: (Nematoda Life Stage, in situ reporter) PMID:15338614
- mir-80: (Nematoda Life Stage, in situ reporter) PMID:18981266
- vps-52: (Nematoda Life Stage, in situ reporter) PMID:15338614
- baz-2: (Nematoda Life Stage, in situ reporter); (Nematoda Life Stage, in situ reporter) PMID:10850666
- F08G12.1: (Nematoda Life Stage, in situ reporter) PMID:17612406
- siah-1: (Nematoda Life Stage, in situ reporter) PMID:15338614
- F08D12.7: (Nematoda Life Stage, in situ reporter) PMID:16480708
- kcc-1: (Nematoda Life Stage, in situ reporter) PMID:19675228
- crml-1: (Nematoda Life Stage, in situ reporter) PMID:19244282
- aak-2: (Nematoda Life Stage, in situ reporter) PMID:18408008
- mir-71: (Nematoda Life Stage, in situ reporter) PMID:18981266
- kcc-2: (Nematoda Life Stage, in situ reporter) PMID:19675228
- lag-2: (Nematoda Life Stage, in situ reporter) PMID:7568229; (Nematoda Life Stage, in situ reporter) PMID:11807036; 2 more
- pcm-1: (Nematoda Life Stage, in situ reporter) PMID:18977240
- dsh-2: (Nematoda Life Stage, immunohistochemistry) PMID:15907376
- pxf-1: (Nematoda Life Stage, in situ reporter) PMID:15525675
- vps-37: (Nematoda Life Stage, in situ reporter) PMID:15338614
- let-2: (Nematoda Life Stage, in situ reporter) PMID:15338614
- pix-1: (Nematoda Life Stage, in situ reporter) PMID:19540360
- unc-59: (Nematoda Life Stage, in situ reporter) PMID:12941631
- dre-1: (Nematoda Life Stage, in situ reporter) PMID:17336909
- rack-1: (Nematoda Life Stage, in situ reporter) PMID:21124943
- cki-1: (Nematoda Life Stage, in situ reporter) PMID:17476329; (Nematoda Life Stage, in situ reporter) PMID:9716524
- T10B11.6: (Nematoda Life Stage, in situ reporter) PMID:15338614
